# formate metabolic process

Organism: Danio rerio
Source: Gene Ontology annotations
Aspect: biological process
Evidence codes: IEA electronic annotation

The chemical reactions and pathways involving formate, also known as methanoate, the anion HCOO- derived from methanoic (formic) acid.

Genes annotated directly (1):
- mthfd1l (methylenetetrahydrofolate dehydrogenase (NADP+ dependent) 1 like): involved in, IEA

Identifier: GO:0015942
Synonyms: formate metabolism
Parent terms: is a monocarboxylic acid metabolic process
